IGF2BP2 K562
Homo sapiens, ENCODE eCLIP, as collected in the RBP Gene Set Collection v1.0

Content: genes whose RNA carries reproducible eCLIP peaks of the protein in the named cell line

Bound RNAs (1438):
AAAS, ABCC1, ABHD14B, ABHD5, ABL1, ABRAXAS1, ACD, ACLY, ACO2, ACSM3, ACSS2, ACTB, ACTG1, ACTMAP, ACTN4, ACTR2, ACVR2B, ADAM10, ADD1, ADIPOR1, ADIPOR2, ADNP, AFAP1-AS1, AFF1, AFF4,
AFMID, AGAP3, AGFG1, AGK, AGO2, AGPAT1, AGPS, AHCYL1, AK3, AK6, AKIRIN1, AKIRIN2, AKR7A2, AKT1S1, ALAS2, ALDH1A2, ALDOA, ALDOC, ALG3, ALKBH5, AMFR, ANAPC11, ANK1, ANKHD1, ANKHD1-EIF4EBP3,
ANKRD11, ANKRD17, ANKRD52, ANP32A, ANP32B, ANXA11, AP2A1, AP2B1, AP3M1, AP3S2, APH1A, APLP2, APOBEC3C, APOC1, APOO, ARCN1, ARF1, ARF3, ARF6, ARFGEF2, ARHGAP1, ARHGAP17, ARHGAP21, ARID1A, ARID1B,
ARID3A, ARID3B, ARIH1, ARL1, ARL10, ARL2, ARL2-SNX15, ARL2BP, ARL5A, ARL6IP1, ARNT, ARPC5, ARPIN-AP3S2, ASAH1, ASCC1, ASF1B, ASNS, ASXL2, ATF1, ATF4, ATF5, ATF6, ATF7, ATF7-NPFF, ATF7IP,
ATG13, ATG9A, ATN1, ATP13A2, ATP1A1, ATP1B2, ATP2A2, ATP5F1B, ATP5F1E, ATP5MC2, ATP5MF, ATP5MF-PTCD1, ATP5MJ, ATP5MK, ATP5PF, ATP6AP1, ATP6V0C, ATP6V1B2, ATRAID, ATXN2, ATXN2L, ATXN7L3B, AURKA, B4GALT1, B4GALT3,
BACC1, BACH1, BAG4, BAG6, BAZ2A, BCAN-AS2, BCAT1, BCAT2, BCKDK, BCL2L1, BCL2L13, BCL7B, BCL9L, BCOR, BCORL1, BET1L, BEX4, BHLHE40, BICRAL, BLOC1S3, BLOC1S5-TXNDC5, BMP2K, BNIP3L, BOLA3, BPTF,
BRD3, BRD4, BRI3, BRK1, BRPF3, BSG, BTBD1, BTBD2, BTF3, BTG1, BTG2, BUB1, C11orf24, C14orf119, C15orf61, C19orf53, C22orf39, C3orf86P, C5orf15, C6orf136, C6orf89, CA1, CALB1, CALM1, CALM3,
CALR, CALU, CANT1, CANX, CAP1, CAPN7, CAPNS1, CAPRIN1, CAPZA1, CAPZA2, CAPZB, CARM1, CASC3, CAT, CBFA2T2, CBFA2T3, CBL, CBLL1, CBX5, CCAR1, CCDC106, CCDC6, CCDC91, CCNA2, CCNB1IP1,
CCND2, CCND3, CCNG1, CCNI, CCNK, CCNY, CCSAP, CCT6A, CD164, CD33, CD37, CD53, CD55, CD68, CDC20, CDC23, CDC42, CDC42EP1, CDC42SE1, CDK16, CDK2AP2, CDK6, CDK8, CDKN1C, CDV3,
CDYL, CEP170, CEP57, CEP72, CERS2, CFL1, CHAMP1, CHCHD3, CHD7, CHERP, CHMP1A, CHP1, CHPT1, CHRAC1, CIAO2B, CIB2, CIC, CISD2, CISH, CITED2, CIZ1, CKAP5, CLIC4, CLINT1, CLPTM1L,
CLSTN1, CLTC, CMBL, CMIP, CMPK1, CNIH1, CNN2, CNOT1, CNOT3, CNOT7, CNP, CNPPD1, COA1, COASY, COLGALT1, COMMD6, COMT, COPA, COPB2, COPE, COPG1, COPS8, COPZ1, COQ4, CORO1B,
COX6A1, COX6B1, COX7A2L, COX7B, COX8A, COXFA4, CPD, CPED1, CPNE1, CREB3L1, CREB3L2, CREBBP, CREG1, CRKL, CRTAP, CRTC2, CRTC3, CS, CSDE1, CSNK1A1, CSNK1D, CSNK2A1, CSNK2A2, CSRNP1, CSRP1,
CST3, CSTB, CTBP2, CTCF, CTCFL, CTDNEP1, CTDSP2, CTNNA1, CTNND1, CTSB, CTSD, CUL1, CUX1, CYB5R3, CYC1, CYRIB, CYSTM1, DAGLB, DANCR, DAP, DAZAP1, DAZAP2, DCAF7, DCLRE1B, DCP1A,
DCTN2, DCUN1D1, DDA1, DDR1, DDX5, DEDD2, DEK, DENND4B, DERL1, DESI2, DGAT1, DGKZ, DHCR24, DHCR7, DLGAP4, DMAC2, DMTF1, DMTN, DNAJB1, DNAJB6, DNAJC4, DPF2, DPM2, DPY19L3, DVL3,
DYNC1H1, DYNLL1, DYNLRB1, DYRK1A, EBLN3P, EBP, EEF1A1, EEF1E1, EEF1E1-BLOC1S5, EEF2, EEIG2, EFCAB14, EHD2, EI24, EIF1, EIF1B, EIF2A, EIF2AK1, EIF2AK2, EIF2S2, EIF2S3, EIF3D, EIF3E, EIF3F, EIF3H,
EIF3L, EIF4A1, EIF4A2, EIF4EBP2, EIF4G1, EIF4G3, EIF4H, EIF6, ELAPOR2, ELF2, ELK1, ELK4, ELL2, ELOVL1, ELOVL5, EMD, EML3, EMP3, ENTREP3, EP300, EP400, EPB41, EPN1, ERBIN, ERF,
ERG28, ERGIC1, ESD, ESYT1, ESYT2, ETF1, EWSR1, EYA3, F11R, FADS1, FAF1, FAF2, FAM120A, FAM168B, FAM178B, FAM209A, FAM20B, FAM222B, FAM53C, FAM78A, FASN, FAXDC2, FBRS, FBXO30, FBXO7,
FDFT1, FECH, FGD5-AS1, FGFRL1, FHL3, FIP1L1, FLNA, FLOT2, FNDC3A, FOXJ2, FOXJ3, FOXK1, FOXK2, FOXM1, FOXP4, FSCN1, FTH1, FTL, FUBP1, FUNDC2, FURIN, FXR1, FXYD5, FYTTD1, G3BP1,
G3BP2, G6PD, GAB2, GAB3, GABARAP, GADD45A, GAK, GAL, GANAB, GAPDH, GAREM2, GARS1, GATAD1, GATAD2A, GBF1, GCLM, GDI1, GGA3, GLO1, GLUD1, GLUL, GLYR1, GM2A, GMPR, GMPS,
GNA12, GNAI2, GNAI3, GNB1, GNG5, GNPDA1, GOLGA2, GOLGA3, GOLGA7, GOLM2, GOLPH3, GORASP2, GOSR2, GP1BB, GPD1L, GPI, GPN2, GRAMD1A, GRB2, GRIN2D, GRINA, GRK6, GSE1, GSK3A, GSTM4,
GTF2A1, GTF2A2, GTF2B, GTPBP1, GTSF1, GYPA, H2AX, H2AZ1, H2AZ2, H2BC21, HACD3, HADHA, HAPSTR1, HARS1, HBE1, HBG2, HCFC1, HCFC1R1, HDAC1, HDGF, HDLBP, HECTD3, HELZ, HERC1, HIC2,
HIGD2A, HINT1, HIPK1, HIPK2, HIPK3, HIRA, HK1, HMBOX1, HMG20A, HMGA1, HMGB2, HMGCS1, HMGN1, HMGN2, HNRNPAB, HNRNPF, HNRNPH1, HNRNPUL1, HOOK2, HOXB7, HOXB9, HP1BP3, HSF1, HSP90AA1, HSPA1A,
HSPA5, HSPG2, HTATIP2, HUWE1, HYOU1, ICE1, IDH1, IDH3G, IDI1, IFITM1, IFITM2, IFITM3, IFNGR2, IGF2BP1, IL15RA, IL23A, IL23R, IL4I1, ILK, ILRUN, IMPDH2, INSIG1, IQGAP1, IQSEC1, IREB2,
IRF2BP2, ISG20L2, ITGA5, JAGN1, JARID2, JMJD1C, JUN, JUP, KANSL1, KARS1, KBTBD2, KCMF1, KCNH2, KDELR1, KDELR2, KDELR3, KDM1A, KDM2B, KDM3A, KDM3B, KDM5C, KDM6A, KDM6B, KHSRP, KIAA1191,
KIAA1958, KIF20A, KIF2A, KIFC1, KLF10, KLF16, KLF3, KLHL21, KMT2A, KMT2C, KMT2D, KMT2E, KMT5A, KPNA2, KPNA3, KPNA6, KPNB1, KRT10, KRT18, KRTCAP2, KSR1, LAMP1, LAMP2, LAMTOR5, LANCL1,
LAPTM4B, LAPTM5, LARP1, LASP1, LATS1, LBH, LBR, LCP1, LDHA, LDHAP4, LETMD1, LINC00221, LINC01029, LINC01608, LINC01610, LMAN1, LMNB2, LNPEP, LRCH4, LRIF1, LRPPRC, LRRC59, LRRC61, LRRC8B, LSM2,
LTBP1, LTBR, LYL1, LYPLA1, MAD2L2, MAFG, MAGT1, MAN1A1, MAN2A2, MAN2B2, MAP1LC3B, MAP2K1, MAP2K5, MAP3K11, MAP4, MAPK1, MAPK1IP1L, MAPK3, MAPKAPK2, MAPRE1, MAPRE2, MAPRE3, MARCHF6, MARCHF8, MARK4,
MAST1, MATR3, MBD6, MBNL1, MBOAT7, MCCC2, MCFD2, MCTS1, MDC1, MDH2, MDM2, MEAF6, MED1, MED12, MED13, MED13L, MED14, MED15, MED28, MED29, MED8, MEF2D, MEN1, MEPCE, METTL9,
MEX3D, MFSD2B, MGA, MGAT4B, MGRN1, MIB1, MICAL2, MICB, MICU1, MID1IP1, MIDEAS, MIMS2, MIR4709, MIR6764, MIR6796, MIR6848, MIR6880, MKNK2, MLEC, MLF2, MLLT1, MLLT10, MLX, MLXIP, MOB1A,
MOB3A, MPC2, MPP1, MPZL1, MRPL10, MRPL21, MRPL37, MRPS27, MRPS6, MS4A3, MSH6, MSL2, MSN, MSRB1, MT1X, MT2A, MTCH1, MTCL2, MTHFD2, MTMR12, MTPN, MTSS2, MUC4, MXD4, MYADM,
MYB, MYBL2, MYL12A, MYL12B, MYO19, MYO1D, NAA60, NACA, NAP1L1, NAPA, NBAS, NCAPD2, NCKAP1, NCOA4, NCOR1, NCOR2, NDC1, NDUFB4, NDUFV2, NDUFV3, NEDD4L, NELFCD, NET1, NEU1, NF1,
NFATC2, NFATC3, NFE2L2, NFYA, NFYC, NGRN, NHSL3, NIPBL, NIPSNAP1, NKIRAS2, NME4, NOL7, NONO, NORAD, NOS3, NOTCH1, NPC2, NPRL3, NRAS, NRBF2, NRM, NSD2, NSMF, NT5DC2, NUCB1,
NUDT3, NUFIP2, NUMBL, NUP153, NUP155, NUP188, NUP205, NUP210, NUP214, NUP37, NUP58, NUP62, NUP98, NUSAP1, NUTF2, OAZ1, OLA1, OPA3, OR51B5, OS9, OTULIN, OXA1L, OXSR1, P4HA1, P4HB,
PABPC1, PABPC1P4, PABPC4, PACS1, PAFAH1B2, PAICS, PANK3, PAPOLA, PATL1, PAXIP1, PBX2, PCBD1, PCBP1, PCBP2, PCBP2-OT1, PCBP4, PCGF2, PCGF3, PCMT1, PDCD6IP, PDLIM1, PDLIM5, PDXDC1, PEDS1, PEDS1-UBE2V1,
PEX19, PGAP2, PGPEP1, PGRMC1, PHACTR4, PHC3, PHF21A, PHF3, PHF6, PHKB, PHLDA2, PIAS1, PICALM, PIGS, PIGT, PIM1, PIP4K2A, PIP5K1C, PITRM1, PKLR, PKM, PKNOX1, PKP4, PLAGL1, PLAGL2,
PLBD2, PLCXD1, PLD3, PLEKHB2, PLK1, PLP2, PMF1, PMF1-BGLAP, PMP22, PNKP, PNP, PNPLA2, PNRC1, POGZ, POLDIP2, POLR1D, POLR2A, POLR2E, POM121, POM121C, POU2F1, PPDPF, PPIB, PPP1CA, PPP1CC,
PPP1R10, PPP1R11, PPP1R15B, PPP1R18, PPP1R8, PPP1R9B, PPP2CA, PPP2CB, PPP2R1A, PPP2R5A, PPP2R5C, PRAME, PRCP, PRDX2, PRIM1, PRKAB1, PRKACA, PRKAR2A, PRKCB, PRKCQ-AS1, PRKD2, PRKRA, PRMT2, PRMT2IP, PROSER1,
PRPF8, PRR11, PRR14, PRRC1, PRRC2A, PRRC2B, PRRC2C, PRSS21, PSAP, PSAT1, PSMA1, PSMB2, PSMD11, PSMD2, PSMD8, PSME4, PSMF1, PSMG2, PTBP1, PTBP3, PTCD1, PTDSS1, PTMA, PTMS, PTP4A1,
PTPN1, PTPN12, PTPN23, PTPRA, PTTG1IP, PUM1, PUM2, PVT1, PXN, PYCR1, PYCR2, PYGO2, QARS1, QKI, QPRT, QRICH1, QSER1, R3HDM1, R3HDM2, RAB11B, RAB14, RAB1B, RAB2A, RAB3GAP1, RAB4A,
RAB5A, RAB5B, RAB5C, RAB6A, RAB7A, RAC1, RAC2, RACK1, RAD18, RAD23B, RAF1, RALBP1, RALGAPB, RANBP3, RANBP9, RASSF5, RAVER1, RBAK-RBAKDN, RBM12, RBM14, RBM14-RBM4, RBM33, RBM38, RC3H2, RCOR1,
REEP6, RELA, RELN, REPIN1, RERE, REST, RFC3, RFK, RFLNA, RHBDD2, RHEB, RHOA, RHOC, RHOG, RIMOC1, RIPOR1, RNASE1, RNASEK-C17orf49, RNF157, RNF166, RNF167, RNF2, RNF214, RNF216P1, RNF24,
RNF26, RNF44, RNF7, RNPS1, RPL10, RPL10A, RPL11, RPL15, RPL17, RPL17-C18orf32, RPL18, RPL22, RPL23A, RPL28, RPL29, RPL30, RPL31, RPL35A, RPL37, RPL4, RPN2, RPRD1A, RPRD2, RPS10-NUDT3, RPS11,
RPS13, RPS17, RPS24, RPS25, RPS27, RPS3A, RPS4X, RPS7, RPUSD3, RREB1, RSKR, RTF1, RTF2, RTL8A, RTL8C, RTN3, RTN4, RTRAF, RUNX1, RXRA, S100A11, SACK1A, SAMD1, SAMD4B, SAP130,
SAR1B, SARAF, SARS1, SATB2, SCAF4, SCAMP2, SCAMP4, SCARB1, SCD, SCMH1, SDF4, SEC14L1, SEC16A, SEC23IP, SEC24A, SEC24B, SEC24C, SEC24D, SEC31A, SEC61A1, SEC61B, SEL1L3, SELENON, SEMA4C, SENP3-EIF4A1,
SEPTIN11, SERINC1, SERINC3, SERP1, SERPINH1, SERTAD2, SETD1A, SETD3, SETD5, SF1, SF3A1, SF3A2, SF3B4, SFMBT2, SFXN1, SGMS1, SH2B3, SH3BGRL3, SH3GL1, SHC1, SHISA5, SHMT2, SIAH2, SIMC1, SIRT2,
SIRT7, SKI, SLAIN2, SLC1A5, SLC25A23, SLC25A24, SLC25A37, SLC25A39, SLC25A5, SLC25A6, SLC29A1, SLC2A1, SLC2A3, SLC2A3P1, SLC2A4RG, SLC35A4, SLC35B1, SLC35B2, SLC35E1, SLC35E2B, SLC38A1, SLC39A7, SLC39A9, SLC41A1, SLC44A2,
SLC4A2, SLC50A1, SLC5A3, SLC6A8, SLC71A2, SLC7A1, SLC7A5, SLC7A8, SMAD6, SMAP2, SMARCC1, SMARCC2, SMARCD1, SMC1A, SMG6, SMG7, SMPD4, SNAI1, SNAP29, SND1, SNORD3B-1, SNRNP200, SNX3, SNX9, SOCS2,
SON, SORBS3, SORT1, SP1, SP2, SP3, SP4, SPDYC, SPEN, SPG21, SPTLC2, SQLE, SQSTM1, SRCAP, SREBF2, SRPRA, SRRM1, SRRM2, SRSF8, SS18, SSBP3, SSR1, SSR2, SSR3, SSRP1,
SSU72, SSX1, ST13, ST6GAL1, STAM, STARD7, STAU1, STIL, STIM1, STK40, STRN4, STT3A, STX17, STX3, STX5, STXBP1, SUCLG1, SUCO, SUMO2, SUMO3, SUPT20H, SUPT4H1, SUPT5H, SUPT6H, SURF4,
SYNCRIP, SYNGR2, SYT5, TAB2, TAF12, TAF15, TAF6, TAF9, TAGLN2, TAL1, TALDO1, TAPBP, TBC1D22B, TBC1D5, TCF12, TECR, TENT2, TET1, TET3, TEX261, TFDP2, TFG, TFR2, TGFB1, TGIF1,
TGM2, TIMM10B, TIMM9, TK1, TKT, TLCD4, TLE5, TLK1, TLN1, TM7SF3, TM9SF4, TMBIM1, TMBIM6, TMED2, TMED5, TMED7, TMED7-TICAM2, TMED9, TMEM120A, TMEM123, TMEM131, TMEM132D-AS1, TMEM135, TMEM167B, TMEM181,
TMEM184B, TMEM214, TMEM219, TMEM230, TMEM248, TMEM41A, TMEM63B, TMEM69, TMEM97, TMOD3, TMSB4X, TNFAIP2, TNFRSF1B, TNFSF9, TNPO1, TNPO3, TNRC18, TOB2, TOMM20, TOR1AIP2, TOR2A, TPD52L1, TPGS2, TPM4, TPP1,
TPT1, TPTEP1, TPX2, TRAF7, TRAM1, TRAPPC1, TRAPPC2L, TRIB3, TRIM21, TRIM24, TRIM41, TSC22D2, TSC22D4, TSG101, TSPAN13, TSPAN14, TSTD2, TTC3, TTI1, TUBA1B, TUBA1C, TUBB, TUBB4A, TUBG1, TULP4,
TUSC3, TXN2, TXNDC12, TXNDC5, TXNRD1, UAP1, UBA1, UBALD2, UBAP2, UBAP2L, UBC, UBE2B, UBE2D2, UBE2I, UBE2J2, UBE2K, UBE2L3, UBE2V1, UBE3C, UBE4A, UBE4B, UBFD1, UBL7, UBN1, UBN2,
UBQLN1, UBQLN4, UBR4, UBXN7, UCA1, UQCRC2, USB1, USF2, USP10, USP6NL, USP9X, VAMP3, VAPA, VARS1, VASP, VAT1, VBP1, VCL, VDAC2, VEGFA, VEGFB, VIM, VIRMA, VKORC1, VPS26A,
VPS26B, VPS35, VPS37C, VPS52, WAC, WARS1, WASF2, WASL, WBP11, WBP2, WDR1, WDTC1, WIPF2, WIPI2, WNK1, WSB2, XBP1, XK, XPO1, XPO5, XPO7, XPR1, YARS1, YIF1B, YKT6,
YME1L1, YTHDF2, YWHAE, YWHAG, YWHAH, YWHAQ, YWHAZ, YY1, Y_RNA, ZC3H18, ZDHHC18, ZDHHC3, ZDHHC9, ZFAND3, ZFAND6, ZFP36L1, ZFP36L2, ZFP91, ZFP91-CNTF, ZKSCAN1, ZMIZ1, ZMYND8, ZNF124, ZNF207, ZNF213,
ZNF316, ZNF385A, ZNF580, ZNF581, ZNF609, ZNF652, ZNF664, ZNF687, ZNF770, ZNF775, ZNF865, ZNHIT1, ZYX
